Gene set: dilated cardiomyopathy 1I(DOID:0110431)
Species: Caenorhabditis elegans
Database: WormEnrichr library Human Diseases from WormBase 2018
Set type: genes linked to a human disease

Genes (10):
ifa-1 ifa-3 ifa-4 ifb-1 ifb-2 ifc-1 ifc-2 ifd-1 ifd-2 mua-6
